follicle-stimulating hormone receptor activity
Bos taurus, Gene Ontology annotations

Combining with follicle-stimulating hormone to initiate a change in cell activity.

Identifier: GO:0004963
Synonyms: follicle stimulating hormone receptor activity; FSH receptor activity
Parent terms: is a protein-hormone receptor activity
Aspect: molecular function
Evidence codes: IBA biological aspect of ancestor; IEA electronic annotation; ISS sequence or structural similarity

Genes annotated directly (1):
- FSHR (follicle stimulating hormone receptor): enables, IEA; IBA; ISS
